Organism: Caenorhabditis elegans
Source: Gene Ontology annotations
Aspect: cellular component
Evidence codes: IBA biological aspect of ancestor; IEA electronic annotation; TAS traceable author statement

Genes annotated directly (8):
- blos-1 (Biogenesis of lysosome-related organelles complex 1 subunit 1): part of, TAS PMID:22916203; IEA; IBA
- blos-2 (Biogenesis of lysosome-related organelles complex 1 subunit 2): part of, TAS PMID:22916203; IBA
- blos-4 (Biogenesis of lysosome-related organelles complex 1 subunit 4): part of, TAS PMID:22916203
- dsbn-1 (Dysbindin protein homolog): part of, TAS PMID:22916203
- glo-2 (Biogenesis of lysosome-related organelles complex 1 subunit 6;Biogenesis of lysosome-related organelles complex 1 subunit 7): part of, TAS PMID:22916203
- mutd-1 (Biogenesis of lysosome-related organelles complex 1 subunit 5): part of, TAS PMID:22916203; IEA
- snpn-1 (SNAPIN protein homolog): part of, TAS PMID:22916203; IEA; IBA
- Y73B6BL.289 (Biogenesis of lysosome-related organelles complex 1 subunit 2): part of, IBA

GO term: BLOC-1 complex
A protein complex required for the biogenesis of specialized organelles of the endosomal-lysosomal system, such as melanosomes and platelet dense granules. Many of the protein subunits are conserved between mouse and human; the mouse complex contains the Pallidin, Muted, Cappuccino, Dysbindin, Snapin, BLOS1, BLOS2, AND BLOS3 proteins.
Identifier: GO:0031083
Parent terms: is a BLOC complex
